# Ovarian stromal cell, Ovary

Organism: Homo sapiens
Source: CellMarker 2.0
Tissue: Ovary
Condition: normal

Marker genes (3):
- STAR (steroidogenic acute regulatory protein): experiment (PMID 34238352)
- FOXL2 (forkhead box L2): experiment (PMID 34238352)
- DLK1 (delta like non-canonical Notch ligand 1): experiment (PMID 34238352)

Cell Ontology: CL:0002132
Papers: High-grade serous tubo-ovarian cancer refined with single-cell RNA sequencing: specific cell subtypes influence survival and determine molecular subtype classification. Genome medicine 2021 (PMID 34238352)
